chromosome, centromeric core domain
Canis lupus familiaris, Gene Ontology annotations

The innermost portion of the centromeric region of a chromosome, encompassing the core region of a chromosome centromere and the proteins that bind to it.

Identifier: GO:0034506
Synonyms: chromosome, centromeric core region
Parent terms: is a chromosomal region; part of chromosome, centromeric region
Child terms with annotated genes: CENP-A containing chromatin (2)
Aspect: cellular component
Evidence codes: IEA electronic annotation

Genes annotated directly (1):
- RCC2 (regulator of chromosome condensation 2): located in, IEA

Further genes annotated to more specific terms (2):
A0A8I3PE27, CENPA
